Organism: Homo sapiens
Source: Harmonizome dataset Reactome Pathways 2014
Set type: pathway

Genes (32):
- CMA1 (chymase 1)
- COL18A1 (collagen type XVIII alpha 1 chain)
- CTRB1 (chymotrypsinogen B1)
- CTRB2 (chymotrypsinogen B2)
- CTSG (cathepsin G)
- CTSK (cathepsin K)
- CTSV (cathepsin V)
- ELANE (elastase, neutrophil expressed)
- FURIN (furin, paired basic amino acid cleaving enzyme)
- KLK2 (kallikrein related peptidase 2)
- KLKB1 (kallikrein B1)
- MMP1 (matrix metallopeptidase 1)
- MMP10 (matrix metallopeptidase 10)
- MMP11 (matrix metallopeptidase 11)
- MMP13 (matrix metallopeptidase 13)
- MMP14 (matrix metallopeptidase 14)
- MMP15 (matrix metallopeptidase 15)
- MMP16 (matrix metallopeptidase 16)
- MMP17 (matrix metallopeptidase 17)
- MMP2 (matrix metallopeptidase 2)
- MMP24 (matrix metallopeptidase 24)
- MMP25 (matrix metallopeptidase 25)
- MMP3 (matrix metallopeptidase 3)
- MMP7 (matrix metallopeptidase 7)
- MMP8 (matrix metallopeptidase 8)
- MMP9 (matrix metallopeptidase 9)
- PLG (plasminogen)
- PRSS1 (serine protease 1)
- PRSS2 (serine protease 2)
- TIMP1 (TIMP metallopeptidase inhibitor 1)
- TIMP2 (TIMP metallopeptidase inhibitor 2)
- TPSAB1 (tryptase alpha/beta 1)

Gene set: Activation of Matrix Metalloproteinases
Link: http://www.reactome.org/PathwayBrowser/#/R-HSA-1592389
